Organism: Homo sapiens
Source: Enrichr library Rare Diseases GeneRIF Gene Lists
Set type: genes associated with a disease
Resource: https://www.ncbi.nlm.nih.gov/gene/about-generif

Genes (108):
AKT1, ALDH1A1, APEX1, AQP3, AR, ARHGDIB, ARID1A, BCL2, BIRC5, BRAF, BSG, CA9, CASP8, CAV1, CCND1, CD274, CD44, CDH1, CDH13, CDKN1A, CDKN2A, CTNNB1, CXCL8, CYP1A2, CYP2D6,
DICER1, DLGAP5, E2F3, EGFR, ERBB2, ERCC1, ERCC2, ERCC5, ESR2, EZH2, FASLG, FGFR3, GATA3, GPX1, GSTM1, GSTM3, GSTP1, GSTT1, HEPACAM, HIF1A, HLA-G, HRAS, IL6, KDM6A, KLF4,
KRAS, KRT20, LGALS3, MDM2, MIR21, MKI67, MLH1, MMP1, MMP2, MMP3, MMP9, MSH2, MTHFR, MTOR, MUC16, MYC, NAT1, NAT2, NFKB1, NOS2, NOS3, NTRK2, NUMA1, OGG1, PAX8,
PIK3CA, PLAU, PLAUR, POU5F1, PRKCA, PTEN, PTGS2, RASSF1, RB1, RBX1, RUNX3, SOX2, SOX4, STAT3, SULT1A1, TERT, TGFB1, TGFBR1, TNF, TP53, TP63, TP73, TSC1, UCA1, UPK2,
UPK3A, VEGFA, WIF1, WWOX, XPC, XRCC1, XRCC3, ZEB1

Gene set: Transitional cell carcinoma
